# photoperiodism

Organism: Homo sapiens
Source: Gene Ontology annotations
Aspect: biological process
Evidence codes: IBA biological aspect of ancestor; IEA electronic annotation; TAS traceable author statement

Any process that results in a change in state or activity of an organism (in terms of movement, secretion, enzyme production, gene expression, etc.) as a result of detection of, or exposure to, a period of light or dark of a given length, measured relative to a particular duration known as the 'critical day length'. The critical day length varies between species.

Genes annotated directly (3):
- CLOCK (clock circadian regulator): involved in, TAS PMID:10198158
- NMU (neuromedin U): involved in, IEA
- AANAT (aralkylamine N-acetyltransferase): involved in, IBA; IEA

Further genes annotated to more specific terms (26):
AGRP, TP53, OPN5, FBXL21P, PER2, MTA1, RBM4B, PDE6B, PER1, CRTC1, BHLHE40, RBM4, ID2, USP2, CRY1, SIK1, PPP1CA, CRY2, PPP1CB, PER3, OPN4, ATOH7, NPY, FBXL3, PPP1CC,
PML

Identifier: GO:0009648
Synonyms: response to day length; response to night length; response to photoperiod
Parent terms: is a response to light stimulus
Child terms with annotated genes: entrainment of circadian clock by photoperiod (24); long-day photoperiodism (1); short-day photoperiodism (1)
